Disease: heart conduction disease
Species: Danio rerio
Database: Alliance of Genome Resources disease annotations
Description: A cardiovascular system disease that involves the heart's electrical conduction system.
Identifier: DOID:10273
Synonyms: conduction system disorder; heart rhythm disease
Parent terms: is a heart disease
Child terms with annotated genes: Brugada syndrome (14); short QT syndrome (8); atrioventricular block (2); sinoatrial node disease (16); atrial fibrillation (79); catecholaminergic polymorphic ventricular tachycardia (10); atrial standstill 1 (2); atrial standstill 2 (1); progressive familial heart block (5); Wolff-Parkinson-White syndrome (12)
Evidence codes: IEA electronic annotation

Associated genes (39):
- cacna2d2a (calcium voltage-gated channel auxiliary subunit alpha2delta 2a): implicated via orthology, IEA based on stj (Dme)
- cacna2d2b (calcium voltage-gated channel auxiliary subunit alpha2delta 2b): implicated via orthology, IEA based on stj (Dme)
- cacna2d3 (calcium channel, voltage dependent, alpha2/delta subunit 3): implicated via orthology, IEA based on stj (Dme)
- cacna2d3a (calcium voltage-gated channel auxiliary subunit alpha2delta 3a): implicated via orthology, IEA based on stj (Dme)
- cacna2d4a (calcium voltage-gated channel auxiliary subunit alpha2delta 4a): implicated via orthology, IEA based on stj (Dme)
- cacna2d4b (calcium voltage-gated channel auxiliary subunit alpha2delta 4b): implicated via orthology, IEA based on stj (Dme)
- camk2a (calcium/calmodulin dependent protein kinase II alpha): implicated via orthology, IEA based on CaMKII (Dme)
- camk2b1 (calcium/calmodulin dependent protein kinase II beta 1): implicated via orthology, IEA based on CaMKII (Dme)
- camk2d1 (calcium/calmodulin dependent protein kinase II delta 1): implicated via orthology, IEA based on CaMKII (Dme)
- camk2d2 (calcium/calmodulin dependent protein kinase II delta 2): implicated via orthology, IEA based on CaMKII (Dme)
- camk2g1 (calcium/calmodulin dependent protein kinase II gamma 1): implicated via orthology, IEA based on CaMKII (Dme)
- camk2g2 (calcium/calmodulin dependent protein kinase II gamma 2): implicated via orthology, IEA based on CaMKII (Dme)
- cept1b (choline/ethanolamine phosphotransferase 1b): implicated via orthology, IEA based on bbc (Dme)
- chpt1 (choline phosphotransferase 1): implicated via orthology, IEA based on bbc (Dme)
- etnk2 (ethanolamine kinase 2): implicated via orthology, IEA based on eas (Dme)
- kcnh2a (potassium voltage-gated channel subfamily H member 2a): implicated via orthology, IEA based on sei (Dme)
- kcnh2b (potassium voltage-gated channel subfamily H member 2b): implicated via orthology, IEA based on sei (Dme)
- kcnh6a (potassium voltage-gated channel subfamily H member 6a): implicated via orthology, IEA based on sei (Dme)
- kcnh6b (potassium voltage-gated channel subfamily H member 6b): implicated via orthology, IEA based on sei (Dme)
- kcnh7a (potassium voltage-gated channel subfamily H member 7a): implicated via orthology, IEA based on sei (Dme)
- kcnk10a (potassium two pore domain channel subfamily K member 10a): implicated via orthology, IEA based on Ork1 (Dme)
- kcnk10b (potassium two pore domain channel subfamily K member 10b): implicated via orthology, IEA based on Ork1 (Dme)
- kcnk18 (potassium two pore domain channel subfamily K member 18): implicated via orthology, IEA based on galene (Dme), sand (Dme)
- kcnk2b (potassium two pore domain channel subfamily K member 2b): implicated via orthology, IEA based on Ork1 (Dme)
- kcnk4a (potassium two pore domain channel subfamily K member 4a): implicated via orthology, IEA based on Ork1 (Dme)
- kcnk5a (potassium two pore domain channel subfamily K member 5a): implicated via orthology, IEA based on Ork1 (Dme)
- kcnk5b (potassium two pore domain channel subfamily K member 5b): implicated via orthology, IEA based on Ork1 (Dme)
- kcnma1a (potassium calcium-activated channel subfamily M alpha 1a): implicated via orthology, IEA based on KCNMA1 (Hsa), slo (Dme)
- kcnma1b (potassium calcium-activated channel subfamily M alpha 1b): implicated via orthology, IEA based on KCNMA1 (Hsa), slo (Dme)
- kcnq2a (potassium voltage-gated channel subfamily Q member 2a): implicated via orthology, IEA based on KCNQ (Dme)
- kcnq3 (potassium voltage-gated channel subfamily Q member 3): implicated via orthology, IEA based on KCNQ (Dme)
- kcnq5a (potassium voltage-gated channel subfamily Q member 5a): implicated via orthology, IEA based on KCNQ (Dme)
- mmel1 (membrane metalloendopeptidase like 1): implicated via orthology, IEA based on Nep4 (Dme)
- pcyt2 (phosphate cytidylyltransferase 2, ethanolamine): implicated via orthology, IEA based on Pect (Dme)
- pygo1 (pygopus family PHD finger 1): implicated via orthology, IEA based on pygo (Dme)
- slc6a2 (solute carrier family 6 member 2): implicated via orthology, IEA based on Slc6a2 (Mmu)
- srebf1 (sterol regulatory element binding transcription factor 1): implicated via orthology, IEA based on SREBP (Dme)
- srebf2 (sterol regulatory element binding transcription factor 2): implicated via orthology, IEA based on SREBP (Dme)
- zgc:113516 (zgc:113516): implicated via orthology, IEA based on eas (Dme)

Further genes annotated to more specific terms (120):
cmlc1, gata5, apcs, mmp9, hgfa, prkag3a, crp5, gsna, tlr2, cacnb2a, mmp2, agtr1a, prkag1, myh7, ank2a, crp6, cacna1db, gja1a, tnfa, kcnd3, gpd1l, sod1, calm3b, prkag2a, nup155,
slc8a1a, tecrl2b, trpm7, apln, cacna1c, itgam.2, calm1a, pth1b, agt, crp3, map3k7, gsnb, vegfab, slc4a3, gnb2, hgfb, isl1a, crp4, gpx3, zfhx3b, smyhc3, agtr1b, isl1b, bmpr1aa, prkag2b,
tcf21, smyhc2, serpine1, kcnq1.2, ryr2a, kcnj2b, scn12aa, tgfb1a, gstm.3, calm1b, ttn.2, hcn4l, fkbp1b, trpm4a, scn1bb, edn1, slit2, rbm20, ank2b, gja1b, mmp30, vwf, ace, gja5b, agxt2,
vegfaa, cacna1da, cd36, lmna, ptgir, myh6, si:ch211-225p5.8, cdkn1a, cand2, cacnb2b, myl4, robo1, abcc9, ryr2b, smyhc1, cd40, kcnj5, scn5lab, hcn4, tnfb, ren, kcnj2a, casq2, scn3b, gja5a,
scn1ba, il6, nkx2-5, zfhx3a, crp7, kcnq1.1, nppa, scn2b, trpm4b.2, cxcl8b.3, tgfb1b, trdn, hif1aa, pth1a, flt1, nkx2.7, hif1ab, trpm4b.1, calm3a, bmpr1ab
